Organism: Mus musculus
Source: CellMarker 2.0
Tissue: Lung
Condition: normal

Marker genes (1):
- Itgam (integrin alpha M): experiment (PMID 34389631)

Cell type: Lipid-associated macrophage(LAM), Lung
Papers: Characterizing Macrophage Diversity in Metastasis-Bearing Lungs Reveals a Lipid-Associated Macrophage Subset. Cancer research 2021 (PMID 34389631)
